peptide YY receptor activity (GO:0001601)
Mus musculus, miEAA, GO Annotations indirect mature

microRNAs (26):
mmu-miR-105, mmu-miR-129-1-3p, mmu-miR-129-2-3p, mmu-miR-150-5p, mmu-miR-19b-3p, mmu-miR-290a-5p, mmu-miR-291a-3p, mmu-miR-292a-5p, mmu-miR-294-3p, mmu-miR-295-3p, mmu-miR-301b-3p, mmu-miR-302a-3p, mmu-miR-302b-3p, mmu-miR-302d-3p, mmu-miR-3064-5p, mmu-miR-3085-3p, mmu-miR-3087-3p, mmu-miR-3110-5p, mmu-miR-329-3p, mmu-miR-3470a, mmu-miR-362-3p, mmu-miR-466f-3p, mmu-miR-466i-3p, mmu-miR-5125, mmu-miR-5127,
mmu-miR-878-5p
